Organism: Homo sapiens
Source: Enrichr library Rare Diseases AutoRIF ARCHS4 Predictions
Set type: genes associated with a disease
Resource: https://amp.pharm.mssm.edu/geneshot/

Genes (200):
ABCD1 ACP5 ACSL1 ADA2 ADGRE2 ADORA2A ADPRH AMPD3 AP5B1 APOBR ARAP1 ARHGAP31 ARHGEF11 ARHGEF2 ARRB2 BCL3 C1QA C1QC C3AR1 C5AR1 CAPG CCR1 CCR5 CCRL2 CD14
CD163 CD274 CD4 CD40 CD68 CEBPB CH507-9B2.1 CHMP4B CHST11 CLCN7 CMKLR1 CREG1 CSF1R CSK CTSB CTSD CTSH CTSZ CXCL16 CYBA CYTH1 CYTH4 DHX58 DOT1L EFHD2
EHBP1L1 EHD1 ELF4 ELL EMILIN2 FBRS FCER1G FCGRT FERMT3 FLVCR2 FMNL1 FMNL3 FOLR2 FTL FURIN GAA GAK GBP2 GM2A GMIP GNAI2 GPR132 GPR84 GRAMD1A GRINA
GRN HCK HELZ2 HLA-A HLA-DRB1 ICAM1 IER3 IFI30 IFNGR2 IL10RA IL1RN IL27 IRF5 ITGAX KCNN4 LAMP1 LAPTM5 LGALS9 LGMN LHFPL2 LILRB1 LILRB2 LILRB3 LILRB4 LILRB5
LITAF LYN MAN2B1 MAPKAPK2 METRNL MGAT1 MMP19 MMP9 MOB3C MSC MYO1G MYO9B NCF2 NCKAP1L NFKB1 NFKB2 NFKBIE NINJ1 NOD2 NPL NRROS NUCB1 OGFR OSCAR PARP10
PFKFB3 PIK3AP1 PIK3R5 PILRA PIM3 PLAUR PLEKHM2 PLEKHO1 PLEKHO2 PPIF PPM1M PPP1R18 PRKCD PSAP PTPN1 RAB20 RAB35 RAB7B RAPGEF1 RELB RELT RHOG RIN3 RNASE1 RNF19B
RPS6KA1 SBNO2 SH3BP1 SIGLEC1 SIGLEC9 SIRPA SLAMF7 SLC15A3 SLC2A6 SLC43A2 SLC43A3 SOCS1 SOCS3 SPHK1 SPI1 SQOR SRC STAB1 STAT5A STAT6 STK40 STX11 STXBP2 TAP1 TCIRG1
TGFB1 THEMIS2 TICAM1 TLR2 TMEM127 TNF TNFAIP2 TNFRSF14 TNFRSF1B TNIP1 TOM1 TPP1 TRAF1 TRIM25 TSPAN33 TYMP TYROBP UNC93B1 USF2 VASP VAV1 VSIG4 WDR81 ZC3H12A ZNF710

Gene set: Langerhans cell sarcoma
